Organism: Xenopus tropicalis
Source: Gene Ontology annotations
Aspect: cellular component
Evidence codes: IBA biological aspect of ancestor

Genes annotated directly (2):
- epc1 (enhancer of polycomb homolog 1): part of, IBA
- epc2 (enhancer of polycomb homolog 2): part of, IBA

GO term: piccolo histone acetyltransferase complex
A heterotrimeric H4/H2A histone acetyltransferase complex with a substrate preference of chromatin over free histones. It contains a subset of the proteins found in the larger NuA4 histone acetyltransferase complex; for example, the S. cerevisiae complex contains Esa1p, Yng2p, and Epl1p.
Identifier: GO:0032777
Parent terms: is a protein-containing complex
